Gene list: antxr2
Organism: Homo sapiens
Source: Harmonizome dataset GeneRIF Biological Term Annotations
Set type: biological term
Association: gene-biological term associations from literature-supported statements describing functions of genes
Measurement: association by literature curation
anthrax toxin receptor 2. This gene encodes a receptor for anthrax toxin. The protein binds to collagen IV and laminin, suggesting that it may be involved in extracellular matrix adhesion. Mutations in this gene cause juvenile hyaline fibromatosis and infantile systemic hyalinosis. Multiple transcript variants encoding different isoforms have been found for this gene. [provided by RefSeq, Mar 2009] (NCBI Entrez Gene Database, 118429)

Genes (3):
ANTXR2, ANTXR1, IL1R2
